GAD Gene-Disease Associations
Organism: Homo sapiens
Source: Harmonizome
Gene-disease associations curated from genetic association studies

## child hyperactivity-impulsivity and oppositional behaviors
disease cluster belonging to disease group other (Genetic Association Database)
Genes: SLC6A3

## alcoholism; attention deficit hyperactivity disorder
disease cluster belonging to disease group chemdependency (Genetic Association Database)
Genes: SLC6A4

## asthma; allergic rhinitis; atopic dermatitis
disease cluster belonging to disease group immune (Genetic Association Database)
Genes: TLR2, TLR4

## preeclampsia; intrauterine growth
disease cluster belonging to disease group reproduction (Genetic Association Database)
Genes: FAS

## adhd ; oppositional defiant disorder
disease cluster belonging to disease group psych (Genetic Association Database)
Genes: COMT

## angina pectoris
Paroxysmal chest pain that occurs with exertion or stress and is related to myocardial ischemia. (Human Phenotype Ontology, HP_0001681)
Genes: ALDH2, APOE, ICAM1, IL6, PECAM1

## stroke; atherosclerosis
disease cluster belonging to disease group cardiovascular (Genetic Association Database)
Genes: THBD

## deletion-insertion and alternative splicing
disease cluster belonging to disease group other (Genetic Association Database)
Genes: ITGA2B

## liver disease; hepatitis c, chronic
disease cluster belonging to disease group other (Genetic Association Database)
Genes: IL10, TGFB1

## congenital ductus arteriosus aneurysm
disease cluster belonging to disease group cardiovascular (Genetic Association Database)
Genes: ELN

## personality ; wilson disease
disease cluster belonging to disease group psych (Genetic Association Database)
Genes: ATP7B

## sleep disorders; depressive disorder, major
disease cluster belonging to disease group psych (Genetic Association Database)
Genes: MAOA

## myocardial infarction; angina
disease cluster belonging to disease group cardiovascular (Genetic Association Database)
Genes: ITGA2

## rhinitis, allergic, perennial; rhinitis, allergic, seasonal
disease cluster belonging to disease group immune (Genetic Association Database)
Genes: EPO

## chromosome deletion; infertility, male
disease cluster belonging to disease group unknown (Genetic Association Database)
Genes: USP9Y

## constriction, pathologic; crohn disease; inflammation
disease cluster belonging to disease group unknown (Genetic Association Database)
Genes: NOD2

## folate; homocysteine
disease cluster belonging to disease group metabolic (Genetic Association Database)
Genes: MTHFD1

## benzo[a]pyrene diol epoxide
disease cluster belonging to disease group pharmacogenomic (Genetic Association Database)
Genes: DNMT1, DNMT3B

## fatty liver; hepatitis c, chronic
disease cluster belonging to disease group metabolic (Genetic Association Database)
Genes: HFE, MTTP, TNF

## bipolar disorder; affective psychoses
disease cluster belonging to disease group psych (Genetic Association Database)
Genes: DRD4, SLC6A4

## fatigue
A subjective feeling of tiredness characterized by a lack of energy and motivation. (Human Phenotype Ontology, HP_0012378)
Genes: ANKK1, SLC6A4

## fuchs endothelial dystrophy
A corneal dystrophy characterized by accumulation of focal outgrowths (guttae) and thickening of Descemet's membrane, leading to corneal edema and loss of vision. (Human Disease Ontology, DOID_11555)
Genes: PTPRG, TCF4

## depressive disorders
disease cluster belonging to disease group psych (Genetic Association Database)
Genes: ACE

## hepatic encephalopathy; liver cirrhosis
disease cluster belonging to disease group unknown (Genetic Association Database)
Genes: GLS

## language development disorders
Genes: CNTNAP2, FOXP2

## glomerulosclerosis, focal segmental; nephrosis, lipoid
disease cluster belonging to disease group renal (Genetic Association Database)
Genes: MMP14

## pediatric aids progression.
disease cluster belonging to disease group infection (Genetic Association Database)
Genes: CD4

## bipolar affective disorder; unipolar affective disorder
disease cluster belonging to disease group psych (Genetic Association Database)
Genes: DRD2, DRD3

## substance withdrawal syndrome; tobacco use disorder
disease cluster belonging to disease group chemdependency (Genetic Association Database)
Genes: CHRNA3, COMT, DRD2, HTR1A, SLC6A4, TPH1

## fibrosarcoma; myxoma; soft tissue neoplasms
disease cluster belonging to disease group cancer (Genetic Association Database)
Genes: GNAS

